Relations of Homo sapiens ANKRD27 in MSigDB transcription factor motif sets, through Pathway Commons

ANKRD27 has its expression controlled by GTF3A; MAZ; SP1.